microRNA: rno-miR-126a-3p
Species: Rattus norvegicus
Database: miRDB v6.0
Method: targets predicted by MirTarget, scored from 50 to 100; a score above 80 is most likely real

Predicted targets, score 80 to 90 (1):
- Camsap1 (calmodulin regulated spectrin-associated protein 1)
